negative regulation of interleukin-8 production
Homo sapiens, Harmonizome dataset GO Biological Process Annotations

Any process that stops, prevents, or reduces the frequency, rate, or extent of interleukin-8 production. (Gene Ontology, GO_0032717)

Link: http://amigo.geneontology.org/amigo/term/GO:0032717
Set type: biological process
Association: gene-biological process associations from curated gene annotations
Measurement: association by literature curation

Genes (12):
MAP2K5 TLR9 ANXA4 KLF4 ARRB1 SSC5D BPI OTUD7B ELANE BCL3 ANXA1 CACTIN
